oxidative stress resistance: decreased (meso-tetrakis(N-methyl-4-pyridyl)porphine tetrakis(p-toluenesulfonate))
Saccharomyces cerevisiae S288C, Saccharomyces Genome Database phenotype annotations

Parent terms: is a oxidative stress resistance: decreased

Genes whose perturbation gives this phenotype (2):
- GRX5 (monothiol glutaredoxin GRX5): null, classical genetics, oxidative stress induced by photodynamic therapy mediated by the cationic photosensitizer TMP-1363 ( PMID:20381373
- PET117 (Pet117p): null, classical genetics, oxidative stress induced by photodynamic therapy mediated by the cationic photosensitizer TMP-1363 ( PMID:20381373
